Organism: Homo sapiens
Source: Enrichr library ARCHS4 Kinases Coexp
Set type: genes whose expression correlates most with the named gene across public RNA-seq samples
Resource: http://amp.pharm.mssm.edu/archs4

Genes (299):
SPR ARTN BICDL2 SCRIB S100A14 HSPA8P19 CIB1 TMEM79 CKMT1B EPCAM EPS8L2 LARGE2 MAL2 LRP10 SERINC2 ERGIC1 PTPA TRIM47 STARD10 TRIM29 RIPK4 GALNT3 CAPN1 NAPRT MEN1
KRT17 GANAB PIP4K2C EPS8L3 FXYD3 SH3GLB2 CAPNS1 HSPB1 KRT19 GJB3 ACTN4 LAMB3 PPL EPN3 SPINT1 MTCO3P12 ANAPC2 MYO1C ATP2C2 ESRRA MGAT4B S100A16 MUC1 PLCB3 GIPC1
TNS4 TMEM125 EIF4G1 ADGRF4 DPP7 ATP13A1 SLC39A1 AP1M2 EEIG1 SLC27A4 CDC42BPG NHSL3 TMEM259 PTBP1 TMEM54 PCNX3 FLII IRF6 CDC50B PYGO2 ITGB4 SPDEF ARHGEF16 SMARCD2 FGFBP1
UPF1 AGR2 RP13-39P12.2 SOWAHB MOGS C1orf116 ZDHHC5 CEP170B EVPL SLC25A10 RASSF7 MYH14 GJB4 ITPKC MYO5B JMJD8 AQP3 MISP NBL1 ANXA8 LRRC45 NHERF2 EPHB4 PROM2 TFF3
ZBTB7B CPT1A CLUH KRT8 GNB2 SSH3 F11R CELSR1 NACC1 ITPR3 CLTB CBLC CABIN1 SACK1G PFKL ALS2CL CLDN7 ARHGEF34P TMEM184A MLPH PNPT1P1 B3GNT3 CNOT12 TRIP6 ENTPD8
CXCR5 PPP1R13L P4HB ELF3 SEC16A PLEKHN1 CCDC85C CAMSAP3 HR VILL RHPN1 DAB2IP PRSS8 KRT80 TRAF7 PWWP2B KLF5 RPS6KA4 PIEZO1 RHOV CGN ALDH3B2 ELMO3 CRYBG2 CLDN3
ADAM15 AP1S1 GJB5 POR CNKSR1 INPPL1 SLC2A4RG CDH3 TJP3 SACK1H FUT3 LAMA5 CCDC47 NHERF4 GATA3 SLC52A2 FAM3D BAIAP2L1 CAPN8 ANXA11 AC007238.1 CRACR2B IRF3 RAPGEFL1 PPP1R16A
TSPAN1 INF2 PKP3 RHOT2 NET1 RARG JAG2 MINK1 PLXNB2 AKT1 KRT7 GFER PERP PLEKHG6 THEM6 STYK1 GGT6 SERPINB5 BCL9L CANT1 VANGL1 BCAM KIF12 RSAD1 TMC4
SYNGR2 ANO9 EZR ESRP1 ARHGEF5 DDR1 GAK ERBB3 SNRNP70 KRT18 PCDH1 SEMA3F MST1R SMG5 TACSTD2 PRR15 SDC1 ARHGEF19 B4GALNT3 ARRDC1 PRSS22 NR2F6 FASTK CRB3 RAB1B
CNNM4 GRHL2 CC2D1A VPS51 HIP1R TRAV24 CARD10 SREBF1 SDCBP2 CDH1 NECTIN1 ENTPD2 MARK2 CDS1 MAN1B1 UBE2Z TUBB4B CES2 GPR87 ACADVL HID1 LRP5 TSPAN17 URAD LSR
RAB25 CTNND1 EML3 DSG2 CERS2 RHOD EHF FERMT1 CLDN4 PTPRF ATP1A1 MYO1D CYB561 INTS1 MAPK13 COL17A1 IL17RE SEMA4B IL17RC LLGL2 SCNN1A INAVA PLCD3 ASS1 ST14
NHERF1 JUP SLC44A4 FLNB GNA11 GFUS LAD1 RP11-529F4.1 SPINT2 SFN SLC9A3 EPS8L1 CORO1B ZFP36L2 SGSM3 TINAGL1 ELOVL1 SLC1A5 CKMT1A TPRN ESRP2 LGALS3BP PRR15L APH1A

Set: TNK1 human kinase ARCHS4 coexpression
